# methylglyoxal catabolic process

Organism: Bos taurus
Source: Gene Ontology annotations
Aspect: biological process
Evidence codes: IBA biological aspect of ancestor; IEA electronic annotation

The chemical reactions and pathways resulting in the breakdown of methylglyoxal, CH3-CO-CHO, the aldehyde of pyruvic acid.

Genes annotated directly (5):
- PARK7 (Parkinsonism associated deglycase): involved in, IBA
- GATD1 (glutamine amidotransferase class 1 domain containing 1): involved in, IBA
- PNKD (PNKD metallo-beta-lactamase domain containing): involved in, IEA
- HAGHL (hydroxyacylglutathione hydrolase like): involved in, IEA
- HAGH (hydroxyacylglutathione hydrolase): involved in, IEA

Identifier: GO:0051596
Synonyms: methylglyoxal breakdown; methylglyoxal catabolism; methylglyoxal degradation
Parent terms: is a methylglyoxal metabolic process; is a ketone catabolic process; is a aldehyde catabolic process; is a cellular detoxification of methylglyoxal
